Organism: Homo sapiens
Source: Harmonizome dataset GO Biological Process Annotations 2015
Set type: biological process

Genes (70):
HTT, ADORA3, EXOC3L1, IL1RN, ANXA1, RAB11B, BTK, ACVR2B, CACNA1C, TRPV4, VIP, SMPD3, ADM, YWHAZ, NPFF, GHRH, PDX1, RIMS2, CAMK2G, GPR119, HNF1B, RAB1A, FFAR4, CRHR1, VGF,
CDK16, EDN1, LTBP4, GHRHR, FZD4, EIF2AK3, INHBA, ILDR2, AQP1, SLC18A2, MC4R, CYB5R4, FKBP1B, RAB11FIP2, MYO5A, TMF1, GAL, LY6E, UBE2Q1, FAM3B, RAPGEF4, GHSR, TACR2, SNX19, STXBP3,
LYN, SNAP23, SMAD2, SLC30A8, EDN3, PCLO, GHRL, CARTPT, RAB11FIP5, CPLX1, NEUROD1, TBX3, LEP, PTPRN, IL6, MAFA, FFAR1, CPLX3, AGTR2, GATA3

Set: hormone secretion
The regulated release of hormones, substances with a specific regulatory effect on a particular organ or group of cells. (Gene Ontology, GO_0046879)
Link: http://amigo.geneontology.org/amigo/term/GO:0046879
